Organism: Rattus norvegicus
Source: miEAA, GO Annotations indirect mature

microRNAs (3):
- rno-let-7a-5p
- rno-miR-1-3p
- rno-miR-181d-3p

microRNA set: establishment of protein localization to mitochondrial membrane (GO:0090151)
